DLX4 (Homo sapiens): relations recorded in curated interaction databases

DLX4 interacts with ABL1 (IntAct) [PMID 17474147]; AGO1 (IntAct) [PMID 17932509]; CRK (IntAct) [PMID 17474147]; DIS3 (IntAct/BioGRID) [PMID 28514442, 33961781]; DNMT3L (BioGRID) [PMID 24952347]; FYN (IntAct) [PMID 17474147]; GPC6 (IntAct/BioGRID) [PMID 28514442, 33961781]; GRB2 (IntAct) [PMID 17474147]; LSM3 (IntAct/BioGRID) [PMID 21988832]; MAGED1 (HPRD) [PMID 11084035]; NCK1 (IntAct) [PMID 17474147]; PIK3R1 (IntAct) [PMID 17474147]; PLCG1 (IntAct) [PMID 17474147]; SMAD2 (IntAct) [PMID 21297662]; SMAD4 (IntAct) [PMID 21297662]; SP1 (IntAct) [PMID 21297662]; SRC (IntAct) [PMID 17474147].